microRNA set: CPLX1
Species: Homo sapiens
Database: miEAA, NPInter mature

microRNAs (14):
- hsa-miR-135a-5p
- hsa-miR-135b-3p
- hsa-miR-218-2-3p
- hsa-miR-25-3p
- hsa-miR-32-3p
- hsa-miR-363-3p
- hsa-miR-367-3p
- hsa-miR-493-3p
- hsa-miR-548l
- hsa-miR-602
- hsa-miR-9-3p
- hsa-miR-92a-1-5p
- hsa-miR-92b-3p
- hsa-miR-942-5p
